# Inh L1-3 VIP CBLN1 - Brain

Organism: Homo sapiens
Source: Enrichr library HuBMAP ASCTplusB augmented 2022
Set type: marker genes of a cell type
Resource: https://hubmapconsortium.github.io/ccf-asct-reporter/

Genes (103):
- TAC3 (tachykinin precursor 3)
- NECAB2 (N-terminal EF-hand calcium binding protein 2)
- CORT (cortistatin)
- KCNA4 (potassium voltage-gated channel subfamily A member 4)
- GALNT8 (polypeptide N-acetylgalactosaminyltransferase 8)
- LL0XNC01-16G2.1
- COL26A1 (collagen type XXVI alpha 1 chain)
- DMRTC1B (DMRT like family C1B)
- HS3ST2 (heparan sulfate-glucosamine 3-sulfotransferase 2)
- SST (somatostatin)
- CTNNA2 (catenin alpha 2)
- CAMKV (CaM kinase like vesicle associated)
- LINGO1 (leucine rich repeat and Ig domain containing 1)
- CAMK2A (calcium/calmodulin dependent protein kinase II alpha)
- DGKB (diacylglycerol kinase beta)
- LOC284825
- SYT16 (synaptotagmin 16)
- ANO3 (anoctamin 3)
- PCP4L1 (Purkinje cell protein 4 like 1)
- GPR6 (G protein-coupled receptor 6)
- GUCA1A (guanylate cyclase activator 1A)
- HMGCLL1 (3-hydroxy-3-methylglutaryl-CoA lyase like 1)
- CNTN5 (contactin 5)
- KCNJ4 (potassium inwardly rectifying channel subfamily J member 4)
- PCDH8 (protocadherin 8)
- ST6GALNAC5 (ST6 N-acetylgalactosaminide alpha-2,6-sialyltransferase 5)
- SYT5 (synaptotagmin 5)
- NPY5R (neuropeptide Y receptor Y5)
- RND1 (Rho family GTPase 1)
- CHN1 (chimerin 1)
- DRD1 (dopamine receptor D1)
- DACH2 (dachshund family transcription factor 2)
- GNG3 (G protein subunit gamma 3)
- RAB3C (RAB3C, member RAS oncogene family)
- KCNN1 (potassium calcium-activated channel subfamily N member 1)
- JPH3 (junctophilin 3)
- GRM5 (glutamate metabotropic receptor 5)
- SMIM10L2B (small integral membrane protein 10 like 2B)
- EXTL1 (exostosin like glycosyltransferase 1)
- PRKCG (protein kinase C gamma)
- GPR149 (G protein-coupled receptor 149)
- DRD5 (dopamine receptor D5)
- CBLN4 (cerebellin 4 precursor)
- CAMK1G (calcium/calmodulin dependent protein kinase IG)
- CNTNAP2 (contactin associated protein 2)
- WIF1 (Wnt inhibitory factor 1)
- PAK3 (p21 (RAC1) activated kinase 3)
- SLC32A1 (solute carrier family 32 member 1)
- CCK (cholecystokinin)
- LRRC10B (leucine rich repeat containing 10B)
- WNT10B (Wnt family member 10B)
- PLAAT5 (phospholipase A and acyltransferase 5)
- LRRC7 (leucine rich repeat containing 7)
- SERPINI1 (serpin family I member 1)
- CRH (corticotropin releasing hormone)
- JAKMIP1 (janus kinase and microtubule interacting protein 1)
- TMEM196 (transmembrane protein 196)
- TAFA1 (TAFA chemokine like family member 1)
- NGB (neuroglobin)
- PTPN5 (protein tyrosine phosphatase non-receptor type 5)
- HAPLN4 (hyaluronan and proteoglycan link protein 4)
- DLGAP2 (DLG associated protein 2)
- KLHDC9 (kelch domain containing 9)
- SVOP (SV2 related protein)
- KNCN (kinocilin)
- MCHR1 (melanin concentrating hormone receptor 1)
- CCKBR (cholecystokinin B receptor)
- FXYD7 (FXYD domain containing ion transport regulator 7)
- SERTM1 (serine rich and transmembrane domain containing 1)
- C2orf80 (chromosome 2 open reading frame 80)
- CACNA1E (calcium voltage-gated channel subunit alpha1 E)
- PNMA5 (PNMA family member 5)
- C1QL2 (complement C1q like 2)
- VSTM5 (V-set and transmembrane domain containing 5)
- KCNK4 (potassium two pore domain channel subfamily K member 4)
- PNOC (prepronociceptin)
- SMIM43 (small integral membrane protein 43)
- RTP1 (receptor transporter protein 1)
- CDH9 (cadherin 9)
- PDYN (prodynorphin)
- OLFM3 (olfactomedin 3)
- NXPH2 (neurexophilin 2)
- DCLK3 (doublecortin like kinase 3)
- C2CD4C (C2 calcium dependent domain containing 4C)
- RFPL1 (ret finger protein like 1)
- MCF2 (MCF.2 cell line derived transforming sequence)
- MPPED1 (metallophosphoesterase domain containing 1)
- HTR1E (5-hydroxytryptamine receptor 1E)
- RASL11B (RAS like family 11 member B)
- GABRA5 (gamma-aminobutyric acid type A receptor subunit alpha5)
- HPCA (hippocalcin)
- GLT1D1 (glycosyltransferase 1 domain containing 1)
- TAC1 (tachykinin precursor 1)
- NPY (neuropeptide Y)
- PCSK2 (proprotein convertase subtilisin/kexin type 2)
- KLK5 (kallikrein related peptidase 5)
- VSTM2A (V-set and transmembrane domain containing 2A)
- SOWAHB (sosondowah ankyrin repeat domain family member B)
- LY6H (lymphocyte antigen 6 family member H)
- LAMP5 (lysosome associated membrane protein 5)
- CASQ1 (calsequestrin 1)
- PSD (pleckstrin and Sec7 domain containing)
- HTR2C (5-hydroxytryptamine receptor 2C)
